Disease: Abnormal involuntary movement
Species: Homo sapiens
Database: DisGeNET, all sources
UMLS: C0392702
Class: Disease or Syndrome

Score 0.1 to 0.3 (2):
- SPTBN2 (spectrin beta, non-erythrocytic 2)
- PANK2 (pantothenate kinase 2)

Score below 0.1, mostly text-mined (20):
- CREB1 (cAMP responsive element binding protein 1)
- CYP2D6 (cytochrome P450 family 2 subfamily D member 6 (gene/pseudogene))
- DRD3 (dopamine receptor D3)
- COMT (catechol-O-methyltransferase)
- DRD2 (dopamine receptor D2)
- EMD (emerin)
- ERBB4 (erb-b2 receptor tyrosine kinase 4)
- FOXG1 (forkhead box G1)
- GAD1 (glutamate decarboxylase 1)
- NR4A1 (nuclear receptor subfamily 4 group A member 1)
- HTR1A (5-hydroxytryptamine receptor 1A)
- CYP4F3 (cytochrome P450 family 4 subfamily F member 3)
- MAOA (monoamine oxidase A)
- MAOB (monoamine oxidase B)
- PITX3 (paired like homeodomain 3)
- SOD2 (superoxide dismutase 2)
- TPI1 (triosephosphate isomerase 1)
- RGS9 (regulator of G protein signaling 9)
- GPR88 (G protein-coupled receptor 88)
- PPP1R1B (protein phosphatase 1 regulatory inhibitor subunit 1B)
